# 19525976-SuppTable5a

Organism: Homo sapiens
Source: Harmonizome dataset GeneSigDB Published Gene Signatures
Set type: PubMedID
Association: gene-PubMedID associations by PubMedID of publication reporting gene signature
Measurement: association by data aggregation

Genes (180):
OBSCN, HIP1, GCH1, STK24, IDS, LRRC47, GTF2E2, ATP9A, NSUN5, FZD1, LDLRAP1, FUCA1, CTNNBIP1, ADCY9, PTCD3, ZBTB48, LGALS3BP, GFOD3P, ANKRD13C-DT, DIRAS3, DDAH1, KRABD4, KCTD9, RHOQ, ERI3,
SNORD36A, KAT8, CHMP7, NBPF3, SLC52A1, THUMPD1, HLA-DRB5, SLC29A1, PARK7, CLN8, SLC2A4RG, CREBBP, IFT140, EFHC2, RNF40, MRM2, ELN, FGGY, VWA1, MEMO1, SFRP4, RERE, LDAF1, KYNU, SARM1,
PNMA8A, HMGN2P3, AGFG1, HLA-DRB4, TNFRSF10B, MMP15, IGSF3, LTBP3, EFCAB14, PUM3, ASAP3, MPZL2, PPP2R2A, ZCCHC2, LYRM1, TRAPPC3, SIK1, HMOX1, TDG, HOXD1, SEZ6L2, ITGB1, GTF2I, TBL3, C1orf174,
PRDM4, ERLIN1, SIRT3, LMF1, SNORD58C, WRN, MAP3K13, PEX10, IRS2, CD74, UROD, SF3A3, RPS6KA1, KCNK5, HSPB1, DDX21, TXNRD1, ATP6V0A1, CA10, UBE2D4, RC3H2, CAMTA1, MUC4, KIF5B, GGTLC1,
PIGQ, LSM1, MTPAP, SDC1, HMOX2, LRRC41, MEAF6, RAB11FIP3, SPATA6, LTBP2, PDE4D, PDXDC1, LYPLA2, ANKMY2, H2AZ2, MBD2, RAD51B, LEFTY2, AHDC1, NUDC, WASHC4, PPIE, WDTC1, HLA-DRB6, PDSS1,
NUDCD3, HLA-DMA, NFYC, CTF1, RPLP0, SDF4, FOXJ1, SGF29, RPA2, ENTPD4, APLP2, HMGN2, PPFIBP2, DCTN6, WLS, UPK3A, B4GALT7, COL21A1, EGFR, AUTS2, HMGCL, UBXN8, PDK2, CDH1, DUSP4,
ROGDI, ZNF688, ORC2, GALNT10, RHCE, RFK, RUSF1, ROR1, KIAA0319L, LEPROTL1, CXCL5, OGDH, SLC67A1, ETV5, BLVRA, PTK7, THRA, LRRC31, DPY19L1, NAA60, PGRMC1, AGPAT5, PHLDB1, TMEM243, LDOC1,
HLA-DRB1, DGCR6L, UBN1, ID1, GGT1

Study: PMID:19525976
Link: http://genesigdb.org/genesigdb/signaturedetail.jsp?signatureId=19525976-SuppTable5a
